Sweeney-Cox syndrome
Danio rerio, Alliance of Genome Resources disease annotations

A syndrome that is characterized by striking facial dysostosis, including hypertelorism, deficiencies of the eyelids and facial bones, cleft palate/velopharyngeal insufficiency, and low-set cupped ears and has material basis in heterozygous mutation in the TWIST1 gene on chromosome 7p21.

Identifier: DOID:0080538
Synonyms: SWCOS
Parent terms: is a autosomal dominant disease; is a syndrome; is a Craniofacial Abnormalities
Evidence codes: IEA electronic annotation

Associated genes (2):
- twist1a (twist family bHLH transcription factor 1a): implicated via orthology, IEA based on TWIST1 (Hsa)
- twist1b (twist family bHLH transcription factor 1b): implicated via orthology, IEA based on TWIST1 (Hsa)
